Arterial embolism and thrombosis
Homo sapiens, Enrichr library PheWeb 2019

Set type: genes mapped to variants associated with a trait
Resource: http://pheweb.sph.umich.edu/

Genes (22):
SLC4A10 KCNJ2 SLC26A4 VGLL4 SLC10A2 COG5 CBLN1 RAD51B MARK4 SNTG2 DLGAP2 PSTPIP1 ST3GAL1 SOX14 GPR32 C16orf78 FANCL VPS13D HBP1 RUNX1 SH3GL3 COMMD4
